Organism: Homo sapiens
Source: Harmonizome dataset Reactome Pathways
Set type: pathway
Association: protein-pathway associations from curated pathways
Measurement: association by literature curation

Genes (28):
CCNH CDK7 ERCC1 ERCC2 ERCC3 ERCC4 ERCC5 ERCC6 ERCC8 GTF2H1 GTF2H2 GTF2H3 GTF2H4 MNAT1 POLR2A POLR2B POLR2C POLR2D POLR2E POLR2F POLR2G POLR2H POLR2I POLR2J POLR2K
POLR2L TCEA1 XAB2

Gene list: Formation of transcription-coupled NER (TC-NER) repair complex
